Organism: Schizosaccharomyces pombe
Source: Gene Ontology annotations
Aspect: molecular function
Evidence codes: IMP mutant phenotype; TAS traceable author statement

Genes annotated directly (2):
- map4 (agglutination protein Map4): enables, TAS PMID:35148940
- SPOM_SPBPJ4664.02 (glycoprotein): enables, IMP PMID:38399762

GO term: cell-cell adhesion mediator activity
The binding by a cell-adhesion protein on the cell surface to an extracellular component of a different cell, to mediate adhesion of the cell to another cell.
Identifier: GO:0098632
Synonyms: cell-cell adhesion molecule; protein binding involved in cell-cell adhesion
Parent terms: is a cell adhesion mediator activity
